Organism: Homo sapiens
Source: Probes & Drugs

Targets (24):
- ALDH1A1 (aldehyde dehydrogenase 1 family member A1): biochemical pActivity 4.8
- ALOX15 (arachidonate 15-lipoxygenase): biochemical pActivity 4.9
- AMPC: biochemical pActivity 5.1
- APEX1 (apurinic/apyrimidinic endodeoxyribonuclease 1): biochemical pActivity 4.8
- CHRM1 (cholinergic receptor muscarinic 1): biochemical pActivity 4.9
- CYP1A2 (cytochrome P450 family 1 subfamily A member 2): biochemical pActivity 4.75
- CYP2C19 (cytochrome P450 family 2 subfamily C member 19): biochemical pActivity 5.4
- CYP2C9 (cytochrome P450 family 2 subfamily C member 9): biochemical pActivity 4.6
- CYP2D6 (cytochrome P450 family 2 subfamily D member 6 (gene/pseudogene)): biochemical pActivity 5.6
- CYP3A4 (cytochrome P450 family 3 subfamily A member 4): biochemical pActivity 4.9
- FTL (ferritin light chain): biochemical pActivity 4.6
- KDM4E (lysine demethylase 4E): biochemical pActivity 4.5
- KMT2A (lysine methyltransferase 2A): biochemical pActivity 4.7
- LEF: biochemical pActivity 4.5
- LMNA (lamin A/C): biochemical pActivity 8.35
- MAPK1 (mitogen-activated protein kinase 1): biochemical pActivity 4.6
- MEN1 (menin 1): biochemical pActivity 4.7
- MTOR (mechanistic target of rapamycin kinase): cellular pActivity 4.61
- NFKB1 (nuclear factor kappa B subunit 1): biochemical pActivity 5.3
- PMP22 (peripheral myelin protein 22): biochemical pActivity 4.62
- RORC (RAR related orphan receptor C): biochemical pActivity 5.45
- THPO (thrombopoietin): biochemical pActivity 4.9
- TP53 (tumor protein p53): biochemical pActivity 4.75
- TSHR (thyroid stimulating hormone receptor): biochemical pActivity 5.65

Compound: (S)-Fluoxetine
